# cardiac malformation, cleft lip/palate, microcephaly, and digital anomalies

Organism: Homo sapiens
Source: GenCC gene-disease validity submissions

Genes (1):
- MEIS2 (Meis homeobox 2): moderate (autosomal dominant, Ambry Genetics); definitive (autosomal dominant, Illumina) PMID:25712757 PMID:26545946; strong (autosomal dominant, G2P) PMID:22981225 PMID:23559552; strong (autosomal dominant, PanelApp Australia) PMID:25712757 PMID:33427397

Identifier: MONDO:0010970
